# MRPL42

Organism: Homo sapiens
Source: Harmonizome dataset Pathway Commons Protein-Protein Interactions
Set type: interacting protein
Association: protein-protein associations from low-throughput or high-throughput protein-protein interaction data
Measurement: association by data aggregation

mitochondrial ribosomal protein L42. Mammalian mitochondrial ribosomal proteins are encoded by nuclear genes and help in protein synthesis within the mitochondrion. Mitochondrial ribosomes (mitoribosomes) consist of a small 28S subunit and a large 39S subunit. They have an estimated 75% protein to rRNA composition compared to prokaryotic ribosomes, where this ratio is reversed. Another difference between mammalian mitoribosomes and prokaryotic ribosomes is that the latter contain a 5S rRNA. Among different species, the proteins comprising the mitoribosome differ greatly in sequence, and sometimes in biochemical properties, which prevents easy recognition by sequence homology. This gene encodes a protein identified as belonging to both the 28S and the 39S subunits. Alternative splicing results in multiple transcript variants. Pseudogenes corresponding to this gene are found on chromosomes 4q, 6p, 6q, 7p, and 15q. [provided by RefSeq, May 2011] (NCBI Entrez Gene Database, 28977)

Genes (40):
- ATP5PB (ATP synthase peripheral stalk-membrane subunit b)
- CHCHD1 (coiled-coil-helix-coiled-coil-helix domain containing 1)
- CYB5B (cytochrome b5 type B)
- DDX28 (DEAD-box helicase 28)
- DLD (dihydrolipoamide dehydrogenase)
- EEF1A1 (eukaryotic translation elongation factor 1 alpha 1)
- ELP1 (elongator acetyltransferase complex subunit 1)
- FUBP1 (far upstream element binding protein 1)
- GPATCH4 (G-patch domain containing 4 (gene/pseudogene))
- HNRNPC (heterogeneous nuclear ribonucleoprotein C)
- HNRNPR (heterogeneous nuclear ribonucleoprotein R)
- HNRNPU (heterogeneous nuclear ribonucleoprotein U)
- IK (IK cytokine)
- ILF3 (interleukin enhancer binding factor 3)
- MPG (N-methylpurine DNA glycosylase)
- MRPL12 (mitochondrial ribosomal protein L12)
- MRPL13 (mitochondrial ribosomal protein L13)
- MRPL23 (mitochondrial ribosomal protein L23)
- MRPL3 (mitochondrial ribosomal protein L3)
- MRPL32 (mitochondrial ribosomal protein L32)
- MRPL37 (mitochondrial ribosomal protein L37)
- MRPL40 (mitochondrial ribosomal protein L40)
- MRPL41 (mitochondrial ribosomal protein L41)
- MRPL44 (mitochondrial ribosomal protein L44)
- MRPL58 (mitochondrial ribosomal protein L58)
- MRPS26 (mitochondrial ribosomal protein S26)
- MRPS28 (mitochondrial ribosomal protein S28)
- MRPS35 (mitochondrial ribosomal protein S35)
- MRPS9 (mitochondrial ribosomal protein S9)
- MRS2 (magnesium transporter MRS2)
- SMU1 (SMU1 DNA replication regulator and spliceosomal factor)
- SPATS2 (spermatogenesis associated serine rich 2)
- SSBP1 (single stranded DNA binding protein 1)
- SUCLG1 (succinate-CoA ligase GDP/ADP-forming subunit alpha)
- SUCLG2 (succinate-CoA ligase GDP-forming subunit beta)
- TMED10 (transmembrane p24 trafficking protein 10)
- TMED2 (transmembrane p24 trafficking protein 2)
- TMED4 (transmembrane p24 trafficking protein 4)
- TMED9 (transmembrane p24 trafficking protein 9)
- UBC (ubiquitin C)

Link: http://www.ncbi.nlm.nih.gov/gene/28977
